Organism: Homo sapiens
Source: miEAA, NPInter mature

microRNAs (2):
- hsa-miR-23a-3p
- hsa-miR-23b-3p

microRNA set: PRSS23
